# Mmb_327, allen brain

Organism: Homo sapiens
Source: Human Reference Atlas ASCT+B tables
Organ: allen brain
References: Siletti, Kimberly et al. 2022. "Transcriptomic diversity of cell types across the adult human brain." bioRxiv. https://doi.org/10.1101/2022.10.12.511898; https://doi.org/10.1101/2022.10.12.511898

Gene markers (3):
LINC00410 RP3-401D24.1 TAFA4

Located in: hypothalamus
